GO term: sensory perception of chemical stimulus
Species: Macaca mulatta
Database: Gene Ontology annotations
Description: The series of events required for an organism to receive a sensory chemical stimulus, convert it to a molecular signal, and recognize and characterize the signal. This is a neurological process.
Identifier: GO:0007606
Synonyms: chemosensory perception
Parent terms: is a sensory perception
Child terms with annotated genes: sensory perception of smell (241); detection of chemical stimulus involved in sensory perception (274); sensory perception of taste (50)
Aspect: biological process
Evidence codes: IBA biological aspect of ancestor; IEA electronic annotation

Genes annotated directly: involved in, IBA (5):
CNGA1, CNGA2, CNGA4, GNAL, LOC694289

Genes annotated directly: involved in, IEA (4):
LOC720405, TAAR3, TAAR4, TAAR5

Further genes annotated to more specific terms (292):
A0A1D5Q289, A0A1D5Q4A5, A0A1D5QEI1, A0A1D5QVG6, A0A5F7Z9C8, A0A5F7ZAB3, A0A5F7ZG07, A0A5F7ZIE0, A0A5F7ZIF0, A0A5F7ZTW3, A0A5F7ZXW8, A0A5F8A3M1, A0A5F8A8T6, A0A5F8AEG2, A0A5F8AKY3, A0A5F8ALS8, ASIC1, ASIC2, ASIC3, AZGP1, B2M, CA6, CALHM1, CALHM3, CD36,
F6SJW8, F7FTR7, F7GI60, FFAR4, GFY, GNAT2, GNAT3, GNG13, LOC100423708, LOC100424541, LOC100425229, LOC100425791, LOC100425888, LOC100425929, LOC100426243, LOC100426495, LOC100426844, LOC100427103, LOC100428218, LOC100429300, LOC100429367, LOC100429465, LOC100430416, LOC100430927, LOC106992372,
LOC106992648, LOC106992789, LOC106993230, LOC106993236, LOC106993357, LOC106993363, LOC106993371, LOC106995331, LOC106995347, LOC106995615, LOC106995866, LOC106997573, LOC106997720, LOC106997833, LOC106999319, LOC107000885, LOC114672145, LOC114672148, LOC114674081, LOC114674105, LOC114674167, LOC114677618, LOC114679271, LOC693513, LOC693643,
LOC693777, LOC693892, LOC694161, LOC694380, LOC694505, LOC694543, LOC695014, LOC695187, LOC695321, LOC696462, LOC696485, LOC696703, LOC697422, LOC697549, LOC697706, LOC697921, LOC698499, LOC698781, LOC698909, LOC699060, LOC699289, LOC699564, LOC699905, LOC699926, LOC700277,
LOC702145, LOC702940, LOC703304, LOC703727, LOC704388, LOC705325, LOC705521, LOC705681, LOC705993, LOC706213, LOC706331, LOC706439, LOC706443, LOC706668, LOC706880, LOC707004, LOC707322, LOC707611, LOC707644, LOC708042, LOC708317, LOC708343, LOC708440, LOC708663, LOC708692,
LOC709025, LOC709157, LOC709256, LOC709264, LOC709324, LOC709401, LOC709651, LOC710167, LOC710506, LOC712235, LOC712843, LOC713108, LOC713323, LOC713474, LOC713982, LOC714875, LOC715023, LOC715199, LOC715342, LOC715627, LOC715628, LOC715653, LOC715976, LOC716444, LOC716482,
LOC717274, LOC717598, LOC718423, LOC718437, LOC718452, LOC719071, LOC719179, LOC719279, LOC719896, LOC719903, LOC719922, LOC719948, LOC719964, LOC719970, LOC720269, LOC721403, LOC721435, LOC721445, LOC721914, LOC722007, LOC723064, LPO, NXNL2, OR10A4, OR10A6,
OR10A7, OR10G7, OR10G9, OR10P1, OR10Q1, OR12D2, OR12D3, OR13A1, OR13C8, OR14J1, OR1F1, OR1I1, OR1M1, OR1Q1, OR1S1, OR2A1, OR2A2, OR2A25, OR2AG2, OR2AT4, OR2B3, OR2D3, OR2F1, OR2H2, OR2J3,
OR2W1, OR2Y1, OR4A47, OR4D11, OR4D2, OR4D5, OR4D6, OR4D9, OR4E2, OR4F15, OR4F6, OR4K1, OR4K13, OR4K17, OR4K2, OR4K5, OR4M1, OR4N2, OR4N4, OR4N5, OR4Q3, OR4S2, OR51A4, OR51B5, OR51E2,
OR51G2, OR51M1, OR51S1, OR52I2, OR52M1, OR52N4, OR52W1, OR5AN1, OR5AP2, OR5D14, OR5F1, OR5I1, OR5K1, OR5L1, OR5M9, OR5V1, OR6C4, OR6M1, OR6N1, OR6X1, OR7C1, OR7C2, OR7D4, OR7E24, OR8B4,
OR8B8, OR8G5, OR8H3, OR8I2, OR8K1, OR9I1, PIGR, PIP, PKD1L3, PKD2L1, RGS21, RIC8B, RTP1, RTP2, RTP3, RTP4, RTP5, SLC24A4, TAS1R1, TAS1R2, TAS1R3, TAS2R1, TAS2R10, TAS2R13, TAS2R14,
TAS2R16, TAS2R3, TAS2R38, TAS2R39, TAS2R4, TAS2R40, TAS2R41, TAS2R42, TAS2R46, TAS2R5, TAS2R60, TAS2R7, TAS2R8, TAS2R9, TRPA1, UBR3, ZNF319
